# Ocular Physiological Phenomena

Organism: Homo sapiens
Source: Enrichr library PhenGenI Association 2021
Set type: genes mapped to variants associated with a trait
Resource: https://www.ncbi.nlm.nih.gov/gap/phegeni

Genes (15):
HIVEP3, NCEH1, LINC00571, NUDT15P1, RGS6, RNA5SP267, LINC01258, UFM1, PRDM9, CDYL, MRPS33P2, CDH10, DMD, FTH1P8, RPL7L1P11
